# MP:0008395 abnormal osteoblast differentiation

Organism: Mus musculus
Source: Enrichr library MGI Mammalian Phenotype 2017
Set type: genes associated with a phenotype

Genes (33):
- Akr1a1 (aldo-keto reductase family 1, member A1)
- Cebpb (CCAAT/enhancer binding protein beta)
- Cnn1 (calponin 1)
- Col1a1 (collagen, type I, alpha 1)
- Creb3l1 (cAMP responsive element binding protein 3-like 1)
- Csf1 (colony stimulating factor 1 (macrophage))
- Dkk2 (dickkopf WNT signaling pathway inhibitor 2)
- Dlx5 (distal-less homeobox 5)
- Dmp1 (dentin matrix protein 1)
- Egfr (epidermal growth factor receptor)
- Fblim1 (filamin binding LIM protein 1)
- Fgf18 (fibroblast growth factor 18)
- Fgfr3 (fibroblast growth factor receptor 3)
- Fzd9 (frizzled class receptor 9)
- Gja1 (gap junction protein, alpha 1)
- Igf2 (insulin-like growth factor 2)
- Il10 (interleukin 10)
- Il6 (interleukin 6)
- Kdm6b (KDM1 lysine (K)-specific demethylase 6B)
- Ly6a (lymphocyte antigen 6 family member A)
- Nbr1 (NBR1, autophagy cargo receptor)
- Nr3c1 (nuclear receptor subfamily 3, group C, member 1)
- Pparg (peroxisome proliferator activated receptor gamma)
- Prkcd (protein kinase C, delta)
- Pthlh (parathyroid hormone-like peptide)
- Rassf2 (Ras association (RalGDS/AF-6) domain family member 2)
- Runx2 (runt related transcription factor 2)
- Sp3 (trans-acting transcription factor 3)
- Stat1 (signal transducer and activator of transcription 1)
- Tbx22 (T-box 22)
- Twist1 (twist basic helix-loop-helix transcription factor 1)
- Twist2 (twist basic helix-loop-helix transcription factor 2)
- Wwox (WW domain-containing oxidoreductase)
